Organism: Mus musculus
Source: miEAA, GO Annotations indirect mature

microRNAs (1):
mmu-miR-340-5p

microRNA set: negative cofactor 2 complex (GO:0017054)
